GO0010629 negative regulation of gene expression
Homo sapiens, miEAA, miRWalk GO mature

microRNAs (135):
hsa-let-7a-5p, hsa-let-7b-5p, hsa-let-7c-5p, hsa-let-7e-5p, hsa-let-7f-5p, hsa-miR-1-3p, hsa-miR-101-3p, hsa-miR-103a-3p, hsa-miR-106a-5p, hsa-miR-106b-5p, hsa-miR-107, hsa-miR-10b-5p, hsa-miR-1229-3p, hsa-miR-124-3p, hsa-miR-125a-5p, hsa-miR-125b-5p, hsa-miR-126-3p, hsa-miR-1260b, hsa-miR-128-3p, hsa-miR-130a-3p, hsa-miR-132-3p, hsa-miR-137-3p, hsa-miR-144-3p, hsa-miR-145-5p, hsa-miR-146a-5p,
hsa-miR-146b-5p, hsa-miR-148b-3p, hsa-miR-155-5p, hsa-miR-15b-5p, hsa-miR-16-5p, hsa-miR-17-5p, hsa-miR-181a-5p, hsa-miR-181b-5p, hsa-miR-182-5p, hsa-miR-184, hsa-miR-185-5p, hsa-miR-186-5p, hsa-miR-18a-5p, hsa-miR-18b-5p, hsa-miR-1914-5p, hsa-miR-192-5p, hsa-miR-193b-3p, hsa-miR-195-5p, hsa-miR-196a-5p, hsa-miR-19a-3p, hsa-miR-19b-3p, hsa-miR-200a-3p, hsa-miR-200c-3p, hsa-miR-203a-3p, hsa-miR-204-5p,
hsa-miR-205-5p, hsa-miR-206, hsa-miR-208a-3p, hsa-miR-208b-3p, hsa-miR-20a-5p, hsa-miR-20b-5p, hsa-miR-21-5p, hsa-miR-215-5p, hsa-miR-216a-5p, hsa-miR-218-5p, hsa-miR-22-3p, hsa-miR-221-3p, hsa-miR-222-3p, hsa-miR-223-3p, hsa-miR-224-5p, hsa-miR-23b-3p, hsa-miR-24-3p, hsa-miR-26a-5p, hsa-miR-26b-5p, hsa-miR-27a-3p, hsa-miR-27b-3p, hsa-miR-28-5p, hsa-miR-298, hsa-miR-299-5p, hsa-miR-29a-3p,
hsa-miR-29b-3p, hsa-miR-29c-3p, hsa-miR-302a-3p, hsa-miR-302c-3p, hsa-miR-30a-5p, hsa-miR-31-5p, hsa-miR-32-5p, hsa-miR-320a-3p, hsa-miR-324-5p, hsa-miR-326, hsa-miR-328-3p, hsa-miR-330-3p, hsa-miR-331-3p, hsa-miR-335-5p, hsa-miR-338-3p, hsa-miR-339-5p, hsa-miR-340-5p, hsa-miR-342-3p, hsa-miR-345-5p, hsa-miR-34a-5p, hsa-miR-363-3p, hsa-miR-372-3p, hsa-miR-375-3p, hsa-miR-378a-3p, hsa-miR-423-3p,
hsa-miR-424-5p, hsa-miR-425-5p, hsa-miR-451a, hsa-miR-484, hsa-miR-503-5p, hsa-miR-505-5p, hsa-miR-515-3p, hsa-miR-519a-3p, hsa-miR-519b-3p, hsa-miR-519c-3p, hsa-miR-519d-3p, hsa-miR-519e-3p, hsa-miR-520a-3p, hsa-miR-520b-3p, hsa-miR-520h, hsa-miR-572, hsa-miR-590-3p, hsa-miR-608, hsa-miR-615-3p, hsa-miR-639, hsa-miR-654-3p, hsa-miR-657, hsa-miR-671-5p, hsa-miR-7-5p, hsa-miR-744-5p,
hsa-miR-760, hsa-miR-769-5p, hsa-miR-9-5p, hsa-miR-92a-3p, hsa-miR-92b-3p, hsa-miR-93-3p, hsa-miR-93-5p, hsa-miR-942-5p, hsa-miR-96-5p, hsa-miR-98-5p
